Gene list: SCL1
Organism: Saccharomyces cerevisiae
Source: YeastEnrichr library PPI Hubs BioGRID 2018
Set type: interaction partners of the named gene

Genes (60):
- ARG3 (ornithine carbamoyltransferase)
- ASK10 (Ask10p)
- ATG38 (Atg38p)
- BLM10 (proteasome activator BLM10)
- BUD21 (Bud21p)
- CAF40 (CCR4-NOT core subunit CAF40)
- CIC1 (Cic1p)
- DCG1 (Dcg1p)
- DHH1 (DExD/H-box ATP-dependent RNA helicase DHH1)
- ECM29 (Ecm29p)
- EST1 (Est1p)
- HSM3 (Hsm3p)
- HSP60 (chaperone ATPase HSP60)
- IRC25 (Irc25p)
- MLP2 (Mlp2p)
- MOT2 (CCR4-NOT core ubiquitin-protein ligase subunit MOT2)
- NAB2 (mRNA-binding protein NAB2)
- PAT1 (deadenylation-dependent mRNA-decapping factor PAT1)
- POC4 (Poc4p)
- PPH22 (phosphoprotein phosphatase 2A catalytic subunit PPH22)
- PRE1 (proteasome core particle subunit beta 4)
- PRE10 (proteasome core particle subunit alpha 7)
- PRE2 (proteasome core particle subunit beta 5)
- PRE3 (proteasome core particle subunit beta 1)
- PRE4 (proteasome core particle subunit beta 7)
- PRE5 (proteasome core particle subunit alpha 6)
- PRE6 (proteasome core particle subunit alpha 4)
- PRE7 (proteasome core particle subunit beta 6)
- PRE8 (proteasome core particle subunit alpha 2)
- PRE9 (proteasome core particle subunit alpha 3)
- PSE1 (importin PSE1)
- PSF3 (DNA replication protein PSF3)
- PTC7 (type 2C protein phosphatase PTC7)
- PUP1 (proteasome core particle subunit beta 2)
- PUP2 (proteasome core particle subunit alpha 5)
- PUP3 (proteasome core particle subunit beta 3)
- PWP2 (snoRNA-binding rRNA-processing protein PWP2)
- RFT1 (glycolipid translocation protein)
- RGR1 (Rgr1p)
- RPN1 (proteasome regulatory particle base subunit RPN1)
- RPN10 (proteasome regulatory particle base subunit RPN10)
- RPN11 (proteasome regulatory particle lid subunit RPN11)
- RPN2 (proteasome regulatory particle base subunit RPN2)
- RPN5 (proteasome regulatory particle lid subunit RPN5)
- RPT1 (proteasome regulatory particle base subunit RPT1)
- RPT5 (proteasome regulatory particle base subunit RPT5)
- SBP1 (Sbp1p)
- SCL1 (proteasome core particle subunit alpha 1)
- SGA1 (glucan 1,4-alpha-glucosidase)
- SPB4 (ATP-dependent RNA helicase SPB4)
- SSB2 (Hsp70 family ATPase SSB2)
- TIF4631 (translation initiation factor eIF4G)
- TOM1 (E3 ubiquitin-protein ligase TOM1)
- UBC
- UMP1 (Ump1p)
- URH1 (trifunctional uridine nucleosidase/nicotinamide riboside hydrolase/nicotinic acid riboside hydrolase)
- UTP4 (small subunit rRNA maturation protein UTP4)
- WSS1 (metalloendopeptidase WSS1)
- YEF3 (translation elongation factor EF-3)
- YKR070W (uncharacterized protein)
